Organism: Homo sapiens
Source: Harmonizome dataset NURSA Protein Complexes
Set type: protein complex
Association: protein-protein complex associations by identification of protein in complex recovered using IP-MS
Measurement: protein complex by immuno-precipitation followed by mass spectrometry

Genes (347):
ABCF2, ACTG1, ACTG2, ACTL6A, AHNAK, AHSA1, AKAP13, ALYREF, ANXA2, ANXA7, API5, ARFGAP1, ARFGAP2, ARFGAP3, ARHGAP1, ARHGEF2, ARMC8, ASH2L, ATP6V1A, ATXN10, ATXN2L, BAG6, BIRC6, BYSL, C2orf42,
C4B, CACUL1, CAD, CAMSAP2, CAPNS1, CAPRIN1, CCAR2, CCDC59, CCT2, CCT3, CCT4, CCT5, CCT6A, CCT7, CCT8, CDC42EP4, CEP250, CHD5, CKAP5, CLASP1, CLASP2, CLTC, CMIP, CNOT1, CNOT10,
CNOT11, CNOT12, CNOT2, CNOT7, CNOT9, COASY, COP1, COPA, COPZ1, CPLANE1, CRBN, CSE1L, CTNND1, CYFIP1, DCD, DCTN1, DDB1, DDIT4, DDX17, DDX19A, DDX39A, DDX3X, DDX3Y, DDX46, DDX5,
DDX52, DDX6, DES, DHX9, DIAPH1, DIMT1, DLAT, DNAJA1, DNM1L, DNM2, DSP, DYNC1H1, EEF1A1, EEF1A2, EEF1D, EIF3B, EIF3F, EIF4A1, EIF4A2, EIF4A3, EIF4G1, EIF4G3, ELOA, ELOB, EPRS1,
ERC1, EXOSC6, FAF1, FASN, FEN1, FHL3, FLNA, FLYWCH2, FNBP4, FRY, G3BP1, G3BP2, GAK, GATAD2B, GCN1, GEMIN5, GIGYF2, GOLGA4, GRB10, GTF2I, HCFC1, HDAC1, HDLBP, HELLS, HLTF,
HNRNPH1, HNRNPK, HNRNPM, HNRNPR, HNRNPU, HSP90AA1, HSP90AB1, HSP90B1, HSPA1B, HSPA1L, HSPA2, HSPA5, HSPA6, HSPA8, HSPB1, HTATSF1, IARS1, ILF3, INF2, INPPL1, IPO7, IPO9, IQGAP1, KARS1, KDM1A,
KDM1B, KDM6A, KIF11, KIF14, KIF23, KIF2C, KIFC1, KLHL7, KMT2C, KNSTRN, KPNA1, KPNA6, KPNB1, LARP1, LARS1, LDHA, LMNA, LRRFIP2, LTK, MAD1L1, MAGED2, MAP2K2, MAP4, MAP7, MARS1,
MATR3, MED30, MLH1, MRTFB, MSH6, MTA2, MYH11, MYH9, MYNN, NACC1, NCAPG, NCOA6, NDE1, NDRG1, NEDD1, NELFA, NELFCD, NHSL3, NIBAN2, NOL7, NTSR2, NUCLEOLIN, NUDC, NUMA1, NUP153,
NUP214, OCRL, PABPC4, PAGR1, PARP1, PATL1, PAXIP1, PCBP1, PCBP2, PCBP3, PCF11, PDCD6IP, PDHX, PFKP, PHF8, PHGDH, PICALM, PLEC, PLIN3, PLOD1, PLOD3, POLDIP3, PPP2R3B, PRKDC, PRPF19,
PRPH, PRRC2A, PRRC2B, PRRC2C, PSMC2, PSMC6, PTBP1, PUF60, PUM1, QSER1, RACGAP1, RANBP10, RAP1GAP, RAPH1, RAVER1, RBBP5, RFC2, RFC4, RHOBTB1, RIF1, RLIG1, RPA2, RPL10A, RPL13A, RPL21,
RPL23A, RPL24, RPL7, RPL7A, RPLP0, RPS14, RPS18, RPS19, RPS2, RPS3, RPS3A, RPS4X, RPS4Y1, RPS8, RRBP1, RRM2, RRN3, RUVBL1, RUVBL2, RXRB, SAR1A, SCAF8, SCRIB, SCYL2, SEC16A,
SEPTIN2, SEPTIN6, SEPTIN7, SEPTIN8, SEPTIN9, SHC1, SHOC2, SMARCA4, SMARCE1, SMC2, SMC4, SPAG5, SQSTM1, SRP14, STIP1, STK25, STK40, SUGT1, TANC1, TBCCD1, TBK1, TCP1, TJP1, TLN1, TNPO2,
TPR, TRIM21, TRIM28, TRIP11, TRIP13, TSG101, TTK, TUBA1A, TUBA1C, TUBA3E, TUBA4A, TUBAL3, TUBB, TUBB2A, TUBB4B, TUBB6, TUBB7P, TUBG1, TUBG2, TUBGCP2, TUBGCP3, TUBGCP4, TUBGCP5, TUBGCP6, U2AF2,
UBA5, UBA52, UBAP2, UBAP2L, UBE2K, UBE2S, USO1, VIM, VPS13A, WDR5, WNK1, WRNIP1, WTAP, XPO1, XRCC6, YBX1, YRDC, YTHDC2, YWHAE, ZC3HAV1, ZFC3H1, ZSWIM8

Gene list: BL2032 (RFWD2)
